convergent extension involved in gastrulation
Gallus gallus, Gene Ontology annotations

The morphogenetic process in which an epithelium narrows along one axis and lengthens in a perpendicular axis usually resulting in the formation of the three primary germ layers, ectoderm, mesoderm and endoderm.

Identifier: GO:0060027
Parent terms: is a embryonic morphogenesis; is a convergent extension; part of gastrulation
Aspect: biological process
Evidence codes: IEA electronic annotation; ISS sequence or structural similarity

Genes annotated directly (2):
- NPHP3 (nephrocystin 3): involved in, IEA
- RCJMB04_12m8: involved in, ISS
